Organism: Arabidopsis thaliana
Source: Gene Ontology annotations
Aspect: biological process
Evidence codes: IMP mutant phenotype

Genes annotated directly (2):
- AT2G18840 (Integral membrane Yip1 family protein): involved in, IMP PMID:30770391
- AT4G30260 (Integral membrane Yip1 family protein): involved in, IMP PMID:30770391

Further genes annotated to more specific terms (16):
AMSH3, AT1G16860, AT1G78880, AT2G20920, AT3G05940, AT4G32250, AT5G26740, BIN2, CDF1, CIP1, CJD1, DAL1, MEMB12, MPB2C, VTI13, ZCF61

GO term: regulation of protein transport
Any process that modulates the frequency, rate or extent of the directed movement of a protein into, out of or within a cell, or between cells, by means of some agent such as a transporter or pore.
Identifier: GO:0051223
Parent terms: is a regulation of transport; is a regulation of establishment of protein localization
Regulates: regulates protein transport
Child terms with annotated genes: regulation of intracellular protein transport (5); regulation of protein secretion (3); positive regulation of protein transport (9); negative regulation of protein transport (3); regulation of protein import into chloroplast stroma (6)
